Organism: Mus musculus
Source: Mouse Genome Informatics, Mammalian Phenotype annotations of single-gene genotypes

Genes whose perturbation gives this phenotype (2):
- Kcnj1 (potassium inwardly-rectifying channel, subfamily J, member 1): Kcnj1<tm1Ges>/Kcnj1<tm1Ges> PMID:12122007
- Slc12a1 (solute carrier family 12, member 1): Slc12a1<tm2Haca>/Slc12a1<tm2Haca> PMID:17215439

Phenotype: decreased tubuloglomerular feedback response
attenuation of the blood flow control mechanism that is operated in the juxtaglomerular apparatus of the kidney and involved in renal autoregulation by limiting changes in the glomerular filtration rate. TGF responds to changes in the concentration of NaCl in the tubular fluid at the level of the macula densa
Identifier: MP:0011296
Synonyms: impaired tubuloglomerular feedback mechanism; reduced TGF response
Parent terms: is a abnormal tubuloglomerular feedback response
